DGIdb Drug Targets 2026
Organism: Homo sapiens
Source: Harmonizome
Sets of proteins targeted by drugs by data aggregation

BARBITURATE: GABRA1
S9947: KCNA5
  A biphenyl that has formula C29H27N3O3. (Chemical Entities of Biological Interest Ontology, CHEBI_34965)
TRANYLCYPROMINE: PTGIS, MAOA, KDM1A, MAOB
  An alkylamine that has formula C9H11N. (Chemical Entities of Biological Interest Ontology, CHEBI_9652)
COMPOUND 29 [PMID: 1527791]: HMGCR
BMS-833923: SMO
DUTPASE/DPD INHIBITOR TAS-114: DUT
MILNACIPRAN HYDROCHLORIDE: SLC6A4, SLC6A2
CARGLUMIC ACID: NAGS, CPS1
DEMETON-S-METHYL: NFE2L2
  An organothiophosphate insecticide that has formula C6H15O3PS2. (Chemical Entities of Biological Interest Ontology, CHEBI_38624)
GNE-0877: LRRK2
DEXMETHYLPHENIDATE HYDROCHLORIDE: SLC6A3, SLC6A2
TIROFIBAN HYDROCHLORIDE: ITGA2B, ITGB3
SECRETIN HUMAN, SYNTHETIC: SCTR
[TRP23]PTHRP-(1-36) (HUMAN): PTH2R, PTH1R
SALSOLINOL HYDROBROMIDE: KDM4A, EHMT2
NEUROMEDIN U-23: NMUR1, NMUR2
ML2-SA1: MCOLN2
[L-BPA5,ILE13]MOTILIN (HUMAN): MLNR
COMPOUND 10A [PMID: 31283223]: TLR7
ISATIN SULFONAMIDE 34 [PMID: 11384246]: CASP9, CASP7
CXCL12Φ: CXCR4
SER-100: OPRL1
COMPOUND 9A [PATIL ET AL., 1989]: HMGCR
HYDROXYSTILBAMIDINE: POLI
ANTI-PD-L1 MONOCLONAL ANTIBODY MDX-1105: CD274
AUTOLOGOUS ANTI-BCMA-CAR-4-1BB-CD3ZETA-EXPRESSING MEMORY T-LYMPHOCYTES BB21217: TNFRSF17
ACRIDINE: CCN2
SC-236: PTGS1, PTGS2
5-METHOXY-LUZINDOLE: MTNR1B
Α-CONOTOXIN TXIA: CHRNA5, CHRNA3
